# LINC01736

Organism: Homo sapiens
Source: Enrichr library lncHUB lncRNA Co-Expression
Set type: genes whose expression correlates most with the named gene across public RNA-seq samples
Resource: https://amp.pharm.mssm.edu/lnchub/

Genes (100):
ADCY2 ADORA3 AHCYL1 APBA2 ATP1B2 BAALC CACNG7 CADM4 CASTOR3P CDH20 CERS1 CLIP2 CLIP3 CSF1R CTNND2 CX3CR1 DCLK2 DIPK1C DNAAF19 DNAJC18 DPYSL2 DTNA FAM107A FAM187A FEZ1
FGF1 FMN2 FRMD5 GALNT15 GDF1 GFAP GPM6A GPM6B GPR34 GPR37L1 GPRC5B HEPACAM HEPN1 IL17D IQCJ-SCHIP1 IQCK JAKMIP2 JAM2 KCNJ10 KCNN3 KIF1B LIX1 METRN MIR9-1HG MLC1
MTURN NACC2 NDRG2 NIM1K NKAIN4 P2RY12 PALD1 PAQR6 PCDHGA11 PCDHGA2 PCDHGA3 PCDHGA4 PCDHGA5 PCDHGA6 PCDHGA7 PCDHGA8 PCDHGA9 PCDHGB1 PCDHGB2 PCDHGB3 PCDHGB4 PCDHGB5 PCDHGB6 PCDHGC5 PEA15
PLEKHB1 PMP2 PPP2R2B QKI RAB41 RFTN2 RFX4 RND2 ROM1 SCHIP1 SCRG1 SEPTIN7 SFXN5 SIGLEC8 SIRT2 SLC1A3 SLCO1C1 SMOX SNN SYT11 TMIGD3 TREM2 TSC22D4 TTYH1 TUBB2B
